# medium chain acyl-CoA dehydrogenase deficiency

Organism: Drosophila melanogaster
Source: Alliance of Genome Resources disease annotations
Evidence codes: IEA electronic annotation

A lipid metabolism disorder that is characterized by a deficiency of the enzyme medium chain acyl-CoA dehydrogenase that results in the inability to convert medium chain fatty acids to energy, particularly during fasting.

Associated genes (1):
- Mcad (Medium-chain acyl-CoA dehydrogenase): implicated, CEA (P{KK108356}unspecified) PMID:29563254; CEA (Mcad<mut>) PMID:29563254; CEA (Df(3L)BSC631|Mcad<mut>) PMID:29563254 | implicated via orthology, IEA based on ACADM (Hsa), Acadm (Mmu)

Identifier: DOID:0080153
Synonyms: ACADMD; ACADM deficiency; Carnitine Deficiency Secondary To Medium-Chain Acyl-Coa Dehydrogenase Deficiency; deficiency of medium-chain acyl-coa dehydrogenase; MCAD; MCAD deficiency
Parent terms: is a lipid metabolism disorder
